Organism: Bos taurus
Source: Gene Ontology annotations
Aspect: biological process
Evidence codes: IEA electronic annotation; ISS sequence or structural similarity

Genes annotated directly (2):
- ADAM17 (ADAM metallopeptidase domain 17): involved in, IEA
- FURIN (furin, paired basic amino acid cleaving enzyme): involved in, ISS

GO term: cytokine precursor processing
The cleavage of a peptide bond in a precursor form of a cytokine, resulting in the mature (active) form of the cytokine.
Identifier: GO:0140447
Parent terms: is a signaling receptor ligand precursor processing; part of cytokine production
